Organism: Mus musculus
Source: CellMarker 2.0
Tissue: Intestine
Condition: normal

Marker genes (1):
- Ptprc (protein tyrosine phosphatase receptor type C): experiment (PMID 35105800)

Cell type: Leukocyte, Intestine
Cell Ontology: CL:0000738
Papers: Executioner caspases 3 and 7 are dispensable for intestinal epithelium turnover and homeostasis at steady state. Proceedings of the National Academy of Sciences of the United States of America 2022 (PMID 35105800)
